# Charcot-Marie-Tooth disease type 1F

Organism: Homo sapiens
Source: Orphanet rare diseases and associated genes

Charcot-Marie-Tooth disease type 1F (CMT1F) is a form of CMT1, with a variable clinical presentation that can range from severe impairment with onset in childhood to mild impairment appearing during adulthood. CMT1F is characterized by a progressive peripheral motor and sensory neuropathy with distal paresis in the lower limbs that varies from mild weakness to complete paralysis of the distal muscle groups, absent tendon reflexes and reduced nerve conduction. CMT1F represents the ''demyelinating'' form of CMT2E and is caused by mutations in the NEFL gene (8p21.2).

Associated genes (1):
- NEFL (neurofilament light chain): disease-causing germline mutation(s), PMID:20301384

Identifier: ORPHA:101085
Parent terms: is a Charcot-Marie-Tooth disease type 1
